RERFLCAD1
Homo sapiens, Harmonizome dataset CCLE Cell Line Gene Mutation Profiles

cell line derived from lung (Cancer Cell Line Encyclopedia)

Set type: cell line
Association: gene-cell line associations by mutation of gene in cell line
Measurement: gene mutation by hybrid capture sequencing

Genes (121):
- PDK4 (pyruvate dehydrogenase kinase 4)
- GUCY2C (guanylate cyclase 2C)
- TAF15 (TATA-box binding protein associated factor 15)
- BRAF (B-Raf proto-oncogene, serine/threonine kinase)
- EML4 (EMAP like 4)
- CNTN5 (contactin 5)
- CACNA1F (calcium voltage-gated channel subunit alpha1 F)
- ADGRG4 (adhesion G protein-coupled receptor G4)
- LAMA1 (laminin subunit alpha 1)
- NUP214 (nucleoporin 214)
- TNK1 (tyrosine kinase non receptor 1)
- BCR (BCR activator of RhoGEF and GTPase)
- CSMD3 (CUB and Sushi multiple domains 3)
- MAPK10 (mitogen-activated protein kinase 10)
- STRADA (STE20 related adaptor alpha)
- DYRK1A (dual specificity tyrosine phosphorylation regulated kinase 1A)
- CHD5 (chromodomain helicase DNA binding protein 5)
- TNFRSF1B (TNF receptor superfamily member 1B)
- NTRK3 (neurotrophic receptor tyrosine kinase 3)
- RET (ret proto-oncogene)
- KAT6B (lysine acetyltransferase 6B)
- CACNB2 (calcium voltage-gated channel auxiliary subunit beta 2)
- PDE4DIP (phosphodiesterase 4D interacting protein)
- HIPK4 (homeodomain interacting protein kinase 4)
- ALS2 (alsin Rho guanine nucleotide exchange factor ALS2)
- VEGFC (vascular endothelial growth factor C)
- TRIO (trio Rho guanine nucleotide exchange factor)
- NFKBIA (NFKB inhibitor alpha)
- CLTCL1 (clathrin heavy chain like 1)
- TRPM8 (transient receptor potential cation channel subfamily M member 8)
- EDN1 (endothelin 1)
- RPS6KB1 (ribosomal protein S6 kinase B1)
- GRIA3 (glutamate ionotropic receptor AMPA type subunit 3)
- MSH3 (mutS homolog 3)
- ALPK1 (alpha kinase 1)
- MAP3K1 (mitogen-activated protein kinase kinase kinase 1)
- RHPN2 (rhophilin Rho GTPase binding protein 2)
- DOCK3 (dedicator of cytokinesis 3)
- FN1 (fibronectin 1)
- MRE11 (MRE11 double strand break repair nuclease)
- NPRL2 (NPR2 like, GATOR1 complex subunit)
- KDM5A (lysine demethylase 5A)
- MTOR (mechanistic target of rapamycin kinase)
- ITGB1 (integrin subunit beta 1)
- BCL10 (BCL10 immune signaling adaptor)
- UBE3B (ubiquitin protein ligase E3B)
- GRK5 (G protein-coupled receptor kinase 5)
- TRPM6 (transient receptor potential cation channel subfamily M member 6)
- TBCK (TBC1 domain containing kinase)
- NSD1 (nuclear receptor binding SET domain protein 1)
- MAML3 (mastermind like transcriptional coactivator 3)
- CEP43 (centrosomal protein 43)
- RECQL4 (RecQ like helicase 4)
- NAV3 (neuron navigator 3)
- ROBO2 (roundabout guidance receptor 2)
- AFF4 (ALF transcription elongation factor 4)
- PRKDC (protein kinase, DNA-activated, catalytic subunit)
- AURKC (aurora kinase C)
- TRIB2 (tribbles pseudokinase 2)
- TPO (thyroid peroxidase)
- KRAS (KRas proto-oncogene, GTPase)
- LATS1 (large tumor suppressor kinase 1)
- RAPGEF2 (Rap guanine nucleotide exchange factor 2)
- KALRN (kalirin RhoGEF kinase)
- DGKG (diacylglycerol kinase gamma)
- FLI1 (Fli-1 proto-oncogene, ETS transcription factor)
- IL1R2 (interleukin 1 receptor type 2)
- PAK6 (p21 (RAC1) activated kinase 6)
- TGFB2 (transforming growth factor beta 2)
- ITPR2 (inositol 1,4,5-trisphosphate receptor type 2)
- NCAM1 (neural cell adhesion molecule 1)
- CNTN6 (contactin 6)
- TRIM33 (tripartite motif containing 33)
- BCL2L11 (BCL2 like 11)
- NEK3 (NIMA related kinase 3)
- CDK11B (cyclin dependent kinase 11B)
- TIE1 (tyrosine kinase with immunoglobulin like and EGF like domains 1)
- HAPLN1 (hyaluronan and proteoglycan link protein 1)
- ADAM28 (ADAM metallopeptidase domain 28)
- NPM1 (nucleophosmin 1)
- TRPS1 (transcriptional repressor GATA binding 1)
- MSMB (microseminoprotein beta)
- MYO3B (myosin IIIB)
- MAX (MYC associated transcriptional regulator X)
- RAG1 (recombination activating 1)
- AKAP12 (A-kinase anchoring protein 12)
- TNFSF10 (TNF superfamily member 10)
- CHRNA3 (cholinergic receptor nicotinic alpha 3 subunit)
- LRP1B (LDL receptor related protein 1B)
- CYSLTR2 (cysteinyl leukotriene receptor 2)
- TTN (titin)
- ZNF331 (zinc finger protein 331)
- MAP3K14 (mitogen-activated protein kinase kinase kinase 14)
- PRKD2 (protein kinase D2)
- TNN (tenascin N)
- PAX3 (paired box 3)
- ILK (integrin linked kinase)
- PCM1 (pericentriolar material 1)
- HIF1A (hypoxia inducible factor 1 subunit alpha)
- MASTL (microtubule associated serine/threonine kinase like)
- RIMS2 (regulating synaptic membrane exocytosis 2)
- TP53 (tumor protein p53)
- WRN (WRN RecQ like helicase)
- FGF2 (fibroblast growth factor 2)
- ALPK2 (alpha kinase 2)
- MMP1 (matrix metallopeptidase 1)
- NR1H2 (nuclear receptor subfamily 1 group H member 2)
- UNC13C (unc-13 homolog C)
- PXDN (peroxidasin)
- RPN1 (ribophorin I)
- ULK2 (unc-51 like autophagy activating kinase 2)
- TLK1 (tousled like kinase 1)
- CREB3L2 (cAMP responsive element binding protein 3 like 2)
- SIK3 (SIK family kinase 3)
- TENM1 (teneurin transmembrane protein 1)
- SFPQ (splicing factor proline and glutamine rich)
- PRKACA (protein kinase cAMP-activated catalytic subunit alpha)
- TCEA1 (transcription elongation factor A1)
- DST (dystonin)
- VAV1 (vav guanine nucleotide exchange factor 1)
- TFRC (transferrin receptor)
